# pimt

Organism: Homo sapiens
Source: Harmonizome dataset GeneRIF Biological Term Annotations
Set type: biological term
Association: gene-biological term associations from literature-supported statements describing functions of genes
Measurement: association by literature curation

Genes (12):
- CREBBP (CREB binding lysine acetyltransferase)
- ENO1 (enolase 1)
- EP300 (EP300 lysine acetyltransferase)
- ESR1 (estrogen receptor 1)
- HSPA4 (heat shock protein family A (Hsp70) member 4)
- MED1 (mediator complex subunit 1)
- PCMT1 (protein-L-isoaspartate (D-aspartate) O-methyltransferase)
- PPIA (peptidylprolyl isomerase A)
- S100A9 (S100 calcium binding protein A9)
- TFF1 (trefoil factor 1)
- TGS1 (trimethylguanosine synthase 1)
- TUBB4A (tubulin beta 4A class IVa)
